Gene list: Skin-nk cell
Species: Homo sapiens
Database: Harmonizome dataset Tabula Sapiens Gene-Cell Associations
Description: nk cell from skin associated with CL_0000623 (Tabula Sapiens)
Set type: cell type
Association: gene-cell type associations by differential expression of gene across cell types
Measurement: gene expression by RNA-seq

Genes (100):
TNFSF11 XCL1 TNFSF4 TNFRSF18 DRAXIN VSTM2L NTRK1 BATF CD7 GNLY SCX SLAMF1 XCL2 IRGM KLRK1 SYTL3 FXYD7 MYBL1 TTN PRPS2 TPM1 CD96 HACD1 SRGN NEFH
ANKRD28 PKIA HBA2 DUSP4 HBA1 EEF1A2 FXYD2 AMY2B PBX4 ALDH8A1 CSTB GHRL RAB11FIP3 TCAP CNOT6L TESPA1 ACTN2 ERP27 TMEM38A SLC25A4 BAMBI MMP15 TXNDC5 MLLT11 LAPTM4B
COL11A2 CRYZ AK4 PFKP EMC10 OBSCN ATP1B2 LPCAT1 SC5D DOK4 GSTM3 AKR1B1 C8G CLIC3 CPS1 GCHFR KRT81 HPGD S100P GNG4 PKP2 PEG10 GRAMD1B FDX1 SNTA1
CRYL1 MPZL3 PLN RAMP1 PPP1R12B TSPAN2 HOPX NEFM ISYNA1 SOX12 RBPMS2 DPF3 SYNGR3 STRIP2 SLC12A5 RNF152 SLC4A4 ADAM12 MDH1 GUCA1B DUOX1 PRICKLE1 DACT3 PRSS27 MTFP1
